GO term: maintenance of postsynaptic density structure
Species: Macaca mulatta
Database: Gene Ontology annotations
Description: A process which maintains the organization and the arrangement of proteins in the presynaptic density.
Identifier: GO:0099562
Parent terms: is a maintenance of postsynaptic specialization structure
Aspect: biological process
Evidence codes: IBA biological aspect of ancestor; IEA electronic annotation

Genes annotated directly (1):
- CSMD2 (CUB and Sushi multiple domains 2): involved in, IBA; IEA

Genes annotated directly: involved in, IEA (6):
- DLG1 (discs large MAGUK scaffold protein 1)
- DLG2 (discs large MAGUK scaffold protein 2)
- DLG3 (discs large MAGUK scaffold protein 3)
- DLG4 (discs large MAGUK scaffold protein 4)
- PRICKLE1 (prickle planar cell polarity protein 1)
- TANC2 (tetratricopeptide repeat, ankyrin repeat and coiled-coil containing 2)
